# circling

Organism: Mus musculus (genes given as human orthologs)
Source: Harmonizome dataset MPO Gene-Phenotype Associations
Set type: phenotype
Association: gene-phenotype associations from phenotyping studies of knockout mice
Measurement: association by various assays depending on phenotype

repeated movement in a circle; often associated with inner ear defects (Mammalian Phenotype Ontology, MP_0001394)

Genes (91):
- ACHE (acetylcholinesterase (Yt blood group))
- ASS1 (argininosuccinate synthase 1)
- ATG4B (autophagy related 4B cysteine peptidase)
- ATP2B2 (ATPase plasma membrane Ca2+ transporting 2)
- ATP6V0A4 (ATPase H+ transporting V0 subunit a4)
- AXIN1 (axin 1)
- BDNF (brain derived neurotrophic factor)
- BMP4 (bone morphogenetic protein 4)
- BTBD9 (BTB domain containing 9)
- CABLES1 (Cdk5 and Abl enzyme substrate 1)
- CACNA1A (calcium voltage-gated channel subunit alpha1 A)
- CACNB4 (calcium voltage-gated channel auxiliary subunit beta 4)
- CACNG2 (calcium voltage-gated channel auxiliary subunit gamma 2)
- CDH23 (cadherin related 23)
- CHD7 (chromodomain helicase DNA binding protein 7)
- CHN1 (chimerin 1)
- CLIC5 (CLIC family member 5)
- CYCS (cytochrome c, somatic)
- DRD2 (dopamine receptor D2)
- EFNB2 (ephrin B2)
- ELMOD1 (ELMO domain containing 1)
- EPHB2 (EPH receptor B2)
- ERCC6 (ERCC excision repair 6, chromatin remodeling factor)
- ESPN (espin)
- ESRP1 (epithelial splicing regulatory protein 1)
- EYA1 (EYA transcriptional coactivator and phosphatase 1)
- FGF3 (fibroblast growth factor 3)
- FIGN (fidgetin, microtubule severing factor)
- FOXA2 (forkhead box A2)
- FOXI1 (forkhead box I1)
- GABRB3 (gamma-aminobutyric acid type A receptor subunit beta3)
- GFI1 (growth factor independent 1 transcriptional repressor)
- GNAO1 (G protein subunit alpha o1)
- GRXCR1 (glutaredoxin and cysteine rich domain containing 1)
- HMX2 (H6 family homeobox 2)
- HMX3 (H6 family homeobox 3)
- IGF2BP1 (insulin like growth factor 2 mRNA binding protein 1)
- KCNMA1 (potassium calcium-activated channel subfamily M alpha 1)
- KCNQ1 (potassium voltage-gated channel subfamily Q member 1)
- LHFPL5 (LHFPL tetraspan subfamily member 5)
- LMX1A (LIM homeobox transcription factor 1 alpha)
- LOC102723475 (potassium voltage-gated channel subfamily E regulatory subunit 1B)
- LRIG3 (leucine rich repeats and immunoglobulin like domains 3)
- LRTOMT (leucine rich transmembrane and O-methyltransferase domain containing)
- MAFB (MAF bZIP transcription factor B)
- MAP6 (microtubule associated protein 6)
- MCOLN3 (mucolipin TRP cation channel 3)
- MIR96 (microRNA 96)
- MYO15A (myosin XVA)
- MYO5A (myosin VA)
- MYO6 (myosin VI)
- MYO7A (myosin VIIA)
- NAPA (NSF attachment protein alpha)
- NDUFS4 (NADH:ubiquinone oxidoreductase subunit S4)
- NEUROD1 (neuronal differentiation 1)
- NEUROD2 (neuronal differentiation 2)
- NFE2L2 (NFE2 like bZIP transcription factor 2)
- NIPBL (NIPBL cohesin loading factor)
- NOX3 (NADPH oxidase 3)
- NOXO1 (NADPH oxidase organizer 1)
- NR4A3 (nuclear receptor subfamily 4 group A member 3)
- OTC (ornithine transcarbamylase)
- OTOG (otogelin)
- OTX1 (orthodenticle homeobox 1)
- PCDH15 (protocadherin related 15)
- PHEX (phosphate regulating endopeptidase X-linked)
- PJVK (pejvakin)
- POU3F4 (POU class 3 homeobox 4)
- POU4F3 (POU class 4 homeobox 3)
- RAD23B (RAD23 nucleotide excision repair protein B)
- RDH10 (retinol dehydrogenase 10)
- SGSH (N-sulfoglucosamine sulfohydrolase)
- SIX1 (SIX homeobox 1)
- SLC12A2 (solute carrier family 12 member 2)
- SLC26A4 (solute carrier family 26 member 4)
- SNAI2 (snail family transcriptional repressor 2)
- SOBP (sine oculis binding protein homolog)
- SOD2 (superoxide dismutase 2)
- SOX2 (SRY-box transcription factor 2)
- SRRM4 (serine/arginine repetitive matrix 4)
- TBX1 (T-box transcription factor 1)
- TBX10 (T-box transcription factor 10)
- TCIRG1 (T cell immune regulator 1, ATPase H+ transporting V0 subunit a3)
- TMIE (transmembrane inner ear)
- TP63 (tumor protein p63)
- TSHR (thyroid stimulating hormone receptor)
- USH1C (USH1 protein network component harmonin)
- USH1G (USH1 protein network component sans)
- USP18 (ubiquitin specific peptidase 18)
- WHRN (whirlin)
- ZEB1 (zinc finger E-box binding homeobox 1)

Link: http://www.informatics.jax.org/searches/Phat.cgi?id=MP:0001394
